RNA ligase (GTP) activity
Sus scrofa, Gene Ontology annotations

Catalysis of the joining of an RNA with 3'-phosphate or 2',3'-cyclic-phosphate ends to an RNA with 5'-hydroxy ends according to either (i) a 3'-end 3'-phospho-ribonucleotide-RNA + a 5'-end dephospho-ribonucleoside-RNA + GTP = a ribonucleotidyl-ribonucleotide-RNA + diphosphate + GMP; or (ii) a 3'-end 2',3'-cyclophospho-ribonucleotide-RNA + a 5'-end dephospho-ribonucleoside-RNA + GTP + H2O = a ribonucleotidyl-ribonucleotide-RNA + diphosphate + GMP + H+.

Identifier: GO:0170057
Synonyms: 3'-phosphate/5'-hydroxy nucleic acid ligase activity
Parent terms: is a RNA ligase activity
Aspect: molecular function
Evidence codes: IBA biological aspect of ancestor; IEA electronic annotation; ISS sequence or structural similarity

Genes annotated directly (2):
- RTCB (RNA 2',3'-cyclic phosphate and 5'-OH ligase): enables, IEA; IBA; ISS
- TSLIG1 (tRNA splicing ligase complex subunit 1): contributes to, IEA
